Organism: Saccharomyces cerevisiae
Source: YeastEnrichr library KEGG 2019
Set type: genes taking part in a curated pathway

Genes (43):
ALD4, DLD3, HSP33, DLD2, PDA1, LEU9, MLS1, HFD1, HSP32, GLO4, PCK1, MDH1, CDC19, LYS21, ALD6, LAT1, HFA1, PDB1, PYC1, GLO1, ACC1, LEU4, LPD1, GLO2, CYB2,
ERG10, ALD5, ACS2, PYK2, LYS20, SNO4, PYC2, HSP31, ACS1, IRC15, MDH2, DLD1, FUM1, DAL7, ACH1, MAE1, GRE2, MDH3

Set: Pyruvate metabolism
